Organism: Mus musculus
Source: Alliance of Genome Resources curated wild-type expression
Aspect: anatomical structure

Genes expressed here (29):
- Adam23 (a disintegrin and metallopeptidase domain 23): (TS23, RNA in situ) PMID:21267068
- Calca (calcitonin/calcitonin-related polypeptide, alpha): (TS23, immunohistochemistry) PMID:8261138
- Ccl2 (C-C motif chemokine ligand 2): (TS23, RNA in situ) PMID:21267068
- Cdk14 (cyclin dependent kinase 14): (TS22, RNA in situ) PMID:9547506
- Chst8 (carbohydrate sulfotransferase 8): (TS23, RNA in situ) PMID:21267068
- Cntn2 (contactin 2): (TS22, immunohistochemistry) PMID:8089271; (TS21, immunohistochemistry) PMID:8089271
- Cxcl12 (C-X-C motif chemokine ligand 12): (TS23, RNA in situ) PMID:21267068
- Dnajb5 (DnaJ heat shock protein family (Hsp40) member B5): (TS23, RNA in situ) PMID:21267068
- Eln (elastin): (TS23, RNA in situ) PMID:21267068
- Gpc4 (glypican 4): (TS23, RNA in situ) PMID:21267068
- Kbtbd4 (kelch repeat and BTB (POZ) domain containing 4): (TS23, RNA in situ) PMID:21267068
- Kcna1 (potassium voltage-gated channel, shaker-related subfamily, member 1): (TS22, immunohistochemistry) PMID:9671659; (TS22, RNA in situ) PMID:9671659
- Lmo4 (LIM domain only 4): (TS27, RNA in situ) PMID:10512198
- Lyn (Lyn proto-oncogene, Src family tyrosine kinase): (TS20, immunohistochemistry)
- Lypd1 (Ly6/Plaur domain containing 1): (TS23, RNA in situ) PMID:21267068
- Mapk8ip3 (mitogen-activated protein kinase 8 interacting protein 3): (TS21, immunohistochemistry) PMID:11274738; (TS23, immunohistochemistry) PMID:11274738
- Nefm (neurofilament, medium polypeptide): (TS25, immunohistochemistry) PMID:9828086; (TS18, immunohistochemistry) PMID:18246078; 2 more
- Nid1 (nidogen 1): (TS23, RNA in situ) PMID:21267068
- Ntrk2 (neurotrophic tyrosine kinase, receptor, type 2): (TS21, RNA in situ) PMID:2171894; (TS22, RNA in situ) PMID:2555172
- Olfml2b (olfactomedin-like 2B): (TS23, RNA in situ) PMID:21267068
- Ptprj (protein tyrosine phosphatase receptor type J): (TS19, RNA in situ) PMID:9823776
- Scg3 (secretogranin III): (TS23, RNA in situ) PMID:21267068
- Slc25a39 (solute carrier family 25, member 39): (TS23, RNA in situ) PMID:21267068
- Slc6a2 (solute carrier family 6 (neurotransmitter transporter, noradrenalin), member 2): (TS23, RNA in situ) PMID:21267068
- Sox10 (SRY (sex determining region Y)-box 10): (TS23, RNA in situ) PMID:21267068
- Tnc (tenascin C): (TS23, RNA in situ) PMID:21267068
- Tubb3 (tubulin, beta 3 class III): (TS21, immunohistochemistry) PMID:11274738; (TS20, immunohistochemistry) PMID:33369884
- Zdhhc2 (zinc finger, DHHC domain containing 2): (TS23, RNA in situ) PMID:21267068
- Zrsr2-ps1 (zinc finger (CCCH type), RNA binding motif and serine/arginine rich 2, pseudogene 1): (TS23, RNA in situ) PMID:21267068

Structure: trigeminal nerve maxillary division
Identifier: EMAPA:17799
Parent terms: part of trigeminal nerve
